Organism: Danio rerio
Source: ZFIN single-gene phenotypes, by affected structure or process
Aspect: zebrafish anatomy

Genes whose perturbation gives this phenotype (11):
- abcb11b (ATP binding cassette subfamily B member 11b): (decreased length) abcb11b<ci200/ci200> ZDB-PUB-171102-4; (decreased length) abcb11b<ci200/+> ZDB-PUB-171102-4; (increased width) abcb11b<ci200/ci200> ZDB-PUB-171102-4; 3 more
- cldn15lb (claudin 15-like b): (increased width) cldn15lb<fh290/fh290>; s942Tg ZDB-PUB-111111-8; (decreased length) cldn15lb<fh290/fh290>; s942Tg ZDB-PUB-111111-8
- furinb (furin, paired basic amino acid cleaving enzyme b): (dilated) furinb<s741/s741>; um14Tg/um14Tg ZDB-PUB-220827-35; (shortened) furinb<s741/s741>; um14Tg/um14Tg ZDB-PUB-220827-35; (microvillus spatial pattern) furinb<s741/s741>; um14Tg/um14Tg ZDB-PUB-220827-35
- man1a2 (mannosidase, alpha, class 1A, member 2): (cholangiocyte aggregated) s939Tg + MO1-man1a2 ZDB-PUB-201120-132
- mtm1 (myotubularin 1): (decreased amount) mtm1<zf711/zf711> ZDB-PUB-230726-37
- nckap1l (NCK associated protein 1 like): (cell-cell contact zone altered number of intrahepatic bile duct apical plasma membrane) nckap1l<lri35/lri35>; um14Tg ZDB-PUB-210320-10; (spatial pattern) nckap1l<lri35/lri35>; um14Tg ZDB-PUB-210320-10
- sav1 (salvador family WW domain containing protein 1): (morphology) sav1<mw95/mw95> ZDB-PUB-200524-5
- sox9b (SRY-box transcription factor 9b): (decreased length) sox9b<fh313/fh313>; um14Tg ZDB-PUB-120702-40; (increased width) sox9b<fh313/fh313>; um14Tg ZDB-PUB-120702-40
- stk3 (serine/threonine kinase 3 (STE20 homolog, yeast)): (morphology) stk3<mw96/mw96> ZDB-PUB-200524-5; (dysplastic) stk3<mw96/mw96> ZDB-PUB-200524-5
- utp4 (UTP4 small subunit processome component): (decreased length) WT + MO2-utp4 ZDB-PUB-131119-44; (spheroid) WT + MO2-utp4 ZDB-PUB-131119-44; (decreased branchiness) WT + MO2-utp4 ZDB-PUB-131119-44; 3 more
- vps18 (VPS18 core subunit of CORVET and HOPS complexes): (microvillus sparse) vps18<hi2499aTg> ZDB-PUB-050711-9; (microvillus decreased length) vps18<hi2499aTg> ZDB-PUB-050711-9; (obstructed) vps18<hi2499aTg> ZDB-PUB-050711-9; 1 more

Phenotype: bile canaliculus
Intercellular space surrounded by the basal surface of the hepatocytes that collect bile.
Identifier: ZFA:0005163
Parent terms: is a anatomical entity; is a anatomical space; part of liver
